GO term: FFAT motif binding
Species: Macaca mulatta
Database: Gene Ontology annotations
Description: Binding to a FFAT motif, a short motif containing diphenylalanine in an acidic tract that targets proteins to the cytosolic surface of the ER and to the nuclear membrane by binding directly to members of the VAP (VAMP-associated protein) protein family.
Identifier: GO:0033149
Parent terms: is a protein domain specific binding
Aspect: molecular function
Evidence codes: IEA electronic annotation

Genes annotated directly (2):
- MOSPD2 (motile sperm domain containing 2): enables, IEA
- VAPA (VAMP associated protein A): enables, IEA
